# positive regulation of amyloid-beta formation

Organism: Mus musculus
Source: Gene Ontology annotations
Aspect: biological process
Evidence codes: IBA biological aspect of ancestor; IDA direct assay; IEA electronic annotation; IGI genetic interaction; IMP mutant phenotype; ISO sequence orthology; ISS sequence or structural similarity

Any process that activates or increases the frequency, rate or extent of amyloid-beta formation.

Genes annotated directly (15):
- Abca2 (ATP-binding cassette, sub-family A member 2): acts upstream of, ISO | involved in, ISO
- Apoe (apolipoprotein E): involved in, ISO
- Casp3 (caspase 3): involved in, ISS; ISO; IEA
- Chrna7 (cholinergic receptor, nicotinic, alpha polypeptide 7): involved in, IGI with UniProtKB:P05067 (has output UniProtKB:P05067-PRO_0000000093; happens during prime adult stage; occurs in hippocampal formation; has input App; has input UniProtKB:P05067) PMID:20164328
- Clu (clusterin): involved in, IMP (occurs in dentate gyrus of hippocampal formation) PMID:12145324
- Csnk1e (casein kinase 1, epsilon): involved in, ISO; IEA
- Gsap (gamma-secretase activating protein): involved in, IDA PMID:20811458; IBA; IEA; ISO
- Ifng (interferon gamma): involved in, IDA (occurs in neuron) PMID:17255335; IGI with UniProtKB:P05067, Ifngr1 (occurs in glial cell) PMID:17255335; ISO
- Ifngr1 (interferon gamma receptor 1): involved in, IGI with UniProtKB:P01579, UniProtKB:P05067 (occurs in glial cell) PMID:17255335; IGI with UniProtKB:P05067 (occurs in hippocampal formation; occurs in cerebral cortex) PMID:17255335
- Lrrtm3 (leucine rich repeat transmembrane neuronal 3): acts upstream of or within, IMP PMID:17098871; ISO
- Picalm (phosphatidylinositol binding clathrin assembly protein): involved in, IMP PMID:22539346; IMP PMID:24577224; ISO
- Rela (Rela proto-oncogene, NFKB subunit): acts upstream of, IDA PMID:21329555
- Rock2 (Rho-associated coiled-coil containing protein kinase 2): involved in, IMP (has input App; has output App; occurs in cerebral cortex neuron; has input App; has output App) PMID:24305806; ISO
- Sp1 (trans-acting transcription factor 1): acts upstream of, ISO
- Tnf (tumor necrosis factor): involved in, IDA (occurs in astrocyte; occurs in neuron) PMID:17255335

Genes annotated directly: involved in, IEA; ISO (6):
- Abcg1 (ATP binding cassette subfamily G member 1)
- Efna1 (ephrin A1)
- Epha4 (Eph receptor A4)
- Gsk3a (glycogen synthase kinase 3 alpha)
- Reck (reversion-inducing-cysteine-rich protein with kazal motifs)
- Slc2a13 (solute carrier family 2 (facilitated glucose transporter), member 13)

Identifier: GO:1902004
Synonyms: positive regulation of beta-amyloid formation; up regulation of beta-amyloid formation; up-regulation of beta-amyloid formation; upregulation of beta-amyloid formation
Parent terms: is a regulation of amyloid-beta formation; is a positive regulation of amyloid precursor protein catabolic process
Regulates: positively regulates amyloid-beta formation
